Organism: Homo sapiens
Source: DisGeNET, all sources
Class: Acquired Abnormality

Score below 0.1, mostly text-mined (49):
IL1B IL1A CRP EDA PAX9 WNT10A HPD IL6 MSX1 SERPINF2 VDR CCN6 EDAR AGO2 VSX1 AGXT ALB APOE APP B2M BMP4 CALML3 CASP3 CTSC MAPK14
VCAN ESR1 FGFR1 MBL2 MGP OGG1 ORM1 SFRP5 SYP TNF VCAM1 VEGFA CSRP3 AXIN2 GDF15 CEBPZ COTL1 IL37 MBL3P TLR9 OTOR IFIH1 UBXN11 BOP

Disease: Tooth Loss
UMLS: C0080233
